Feeding difficulties (part 1 of 3)
Homo sapiens, Human Phenotype Ontology gene annotations

Impaired ability to eat related to problems gathering food and getting ready to suck, chew, or swallow it.

Identifier: HP:0011968
Synonyms: Decreased oral intake; Feeding problems; Poor feeding
Parent terms: is a Abdominal symptom
Child terms with annotated genes: Feeding difficulties in infancy (649); Tube feeding (245); Dependency on parenteral nutrition (6)
Further genes annotated only to more specific terms: 399

Genes with this phenotype in their diseases (890):
- UBE3A: Angelman syndrome due to maternal 15q11q13 deletion (ORPHA:98794, frequent); Angelman syndrome due to paternal uniparental disomy of chromosome 15 (ORPHA:98795, frequent); Angelman syndrome due to a point mutation (ORPHA:411511, occasional)
- SLC12A6: agenesis of the corpus callosum with peripheral neuropathy (OMIM:218000, 1/3)
- NUS1: Non-specific early-onset epileptic encephalopathy (ORPHA:442835, occasional)
- KBTBD13: Childhood-onset nemaline myopathy (ORPHA:171439, occasional)
- NDUFA11: Isolated complex I deficiency (ORPHA:2609, occasional)
- ANTXR2: Infantile systemic hyalinosis (ORPHA:2176, very frequent)
- FGF8: Midline interhemispheric variant of holoprosencephaly (ORPHA:93926, very frequent); Lobar holoprosencephaly (ORPHA:93924, very frequent); Alobar holoprosencephaly (ORPHA:93925, very frequent); 1 more
- GRIN1: developmental and epileptic encephalopathy 101 (OMIM:619814, 1/1); Early infantile developmental and epileptic encephalopathy (ORPHA:1934, frequent); Bilateral generalized polymicrogyria (ORPHA:208447, frequent); 1 more
- HS2ST1: neurofacioskeletal syndrome with or without renal agenesis (OMIM:619194, 2/3)
- SOX11 (SRY-box transcription factor 11): Coffin-Siris syndrome (ORPHA:1465, very frequent)
- LBX1 (ladybird homeobox 1): central hypoventilation syndrome, congenital, 3 (OMIM:619483, 2/2)
- MICOS13: combined oxidative phosphorylation deficiency 37 (OMIM:618329, 2/2)
- MBTPS2: Ichthyosis follicularis-alopecia-photophobia syndrome (ORPHA:2273, frequent)
- NR4A2: intellectual developmental disorder with language impairment and early-onset DOPA-responsive dystonia-parkinsonism (OMIM:619911, 1/1)
- GFPT1: congenital myasthenic syndrome 4C (OMIM:608931)
- MYL2: Congenital fiber-type disproportion myopathy (ORPHA:2020, frequent)
- RRM2B (ribonucleotide reductase regulatory TP53 inducible subunit M2B): Adult-onset chronic progressive external ophthalmoplegia with mitochondrial myopathy (ORPHA:329336, frequent); mitochondrial DNA depletion syndrome 8a (OMIM:612075)
- SLC38A3 (solute carrier family 38 member 3): Non-specific early-onset epileptic encephalopathy (ORPHA:442835, occasional)
- PIGG: Wolf-Hirschhorn syndrome (ORPHA:280, frequent); Early-onset epilepsy-intellectual disability-brain anomalies syndrome (ORPHA:488635, occasional)
- FANCL: Fanconi anemia complementation group L (OMIM:614083, 1/1)
- GLRX5: Childhood-onset spasticity with hyperglycinemia (ORPHA:401866, occasional)
- CAV1: partial lipodystrophy, congenital cataracts, and neurodegeneration syndrome (OMIM:606721, 1/2)
- JKAMP: neurodevelopmental disorder with seizures and impaired intellectual and language development (OMIM:621533, 3/3)
- JPH1 (junctophilin 1): congenital myopathy 25 (OMIM:620964, 2/2)
- NSD1: Sotos syndrome (ORPHA:821, frequent); Sotos syndrome (OMIM:117550, 3/3)
- BICD2: spinal muscular atrophy, lower extremity-predominant, 2b, prenatal onset, autosomal dominant (OMIM:618291, 1/2)
- KCNA1: Early infantile developmental and epileptic encephalopathy (ORPHA:1934, frequent)
- ALDH18A1: Autosomal dominant cutis laxa (ORPHA:90348, occasional); cutis laxa, autosomal dominant 3 (OMIM:616603, 5/6)
- EIF4A3: Richieri Costa-Pereira syndrome (OMIM:268305, 20/26)
- CDC45: Ear-patella-short stature syndrome (ORPHA:2554, very frequent)
- SHOC2: Noonan syndrome-like disorder with loose anagen hair 1 (OMIM:607721, 3/5)
- NUBPL: Isolated complex I deficiency (ORPHA:2609, occasional)
- MECR: dystonia, childhood-onset, with optic atrophy and basal ganglia abnormalities (OMIM:617282, 1/7); MEPAN syndrome (ORPHA:508093, occasional)
- POT1: cerebroretinal microangiopathy with calcifications and cysts 3 (OMIM:620368, 1/1)
- SET: intellectual developmental disorder, autosomal dominant 58 (OMIM:618106, 1/5)
- ACTB (actin beta): Baraitser-Winter cerebrofrontofacial syndrome (ORPHA:2995, very frequent)
- NTNG1: Atypical Rett syndrome (ORPHA:3095, very frequent)
- TBC1D24: Progressive myoclonic epilepsy with dystonia (ORPHA:352596, frequent); DOORS syndrome (ORPHA:79500, occasional); developmental and epileptic encephalopathy, 16 (OMIM:615338, 1/1)
- ORC4: Ear-patella-short stature syndrome (ORPHA:2554, very frequent); Meier-Gorlin syndrome 2 (OMIM:613800, 3/3)
- COG7: COG7-congenital disorder of glycosylation (OMIM:608779, 2/3); COG7-CDG (ORPHA:79333, very frequent)
- COX11: mitochondrial complex IV deficiency, nuclear type 23 (OMIM:620275, 1/2)
- CDT1: Ear-patella-short stature syndrome (ORPHA:2554, very frequent); Meier-Gorlin syndrome 4 (OMIM:613804, 2/4)
- CHAMP1: neurodevelopmental disorder with hypotonia, impaired language, and dysmorphic features (OMIM:616579, 4/5)
- ZNF668: neurodevelopmental disorder with poor growth, large ears, and dysmorphic facies (OMIM:620194, 1/3)
- EPRS1: leukodystrophy, hypomyelinating, 15 (OMIM:617951)
- PLVAP: diarrhea 10, protein-losing enteropathy type (OMIM:618183, 1/1)
- UBE3B: Oculocerebrofacial syndrome, Kaufman type (ORPHA:2707, frequent)
- SELENON: Congenital fiber-type disproportion myopathy (ORPHA:2020, frequent)
- COL25A1: Neurogenic arthrogryposis multiplex congenita (ORPHA:1143, occasional)
- MRPS34: combined oxidative phosphorylation deficiency 32 (OMIM:617664)
- LMOD3: nemaline myopathy 10 (OMIM:616165, 21/21); Typical nemaline myopathy (ORPHA:171436, occasional)
- SOX4: Coffin-Siris syndrome 10 (OMIM:618506, 2/4); Coffin-Siris syndrome (ORPHA:1465, very frequent)
- TBCK: hypotonia, infantile, with psychomotor retardation and characteristic facies 3 (OMIM:616900, 3/3)
- SNF8 (SNF8 subunit of ESCRT-II): developmental and epileptic encephalopathy 115 (OMIM:620783, 1/1)
- POGZ: intellectual disability-microcephaly-strabismus-behavioral abnormalities syndrome (OMIM:616364, 32/51); White-Sutton syndrome (ORPHA:468678, frequent)
- ALG11: ALG11-congenital disorder of glycosylation (OMIM:613661, 1/2); ALG11-CDG (ORPHA:280071, frequent)
- SRSF1: neurodevelopmental disorder with dysmorphic facies and behavioral abnormalities (OMIM:620489, 3/3)
- TRIO: intellectual developmental disorder, autosomal dominant 44, with microcephaly (OMIM:617061, 10/16)
- ATG7: spinocerebellar ataxia, autosomal recessive 31 (OMIM:619422, 1/12)
- NEXMIF: X-linked intellectual disability, Cantagrel type (OMIM:300912, 1/2)
- MED12: cholestasis-pigmentary retinopathy-cleft palate syndrome (OMIM:301068, 1/4); blepharophimosis - intellectual disability syndrome, MKB type (OMIM:300895, 4/5)
- SLC16A1: ketoacidosis due to monocarboxylate transporter-1 deficiency (OMIM:616095)
- IPO8: VISS syndrome (OMIM:619472, 2/9)
- POLA1 (DNA polymerase alpha 1, catalytic subunit): X-linked intellectual disability, van Esch type (OMIM:301030, 2/9)
- MT-ND3: Isolated complex I deficiency (ORPHA:2609, occasional)
- NAA80: auroneurodental syndrome (OMIM:620830, 2/2)
- SCN1B: Early infantile developmental and epileptic encephalopathy (ORPHA:1934, frequent)
- MAU2: Cornelia de Lange syndrome 7 (OMIM:621570, 4/18)
- CAMSAP1: cortical dysplasia, complex, with other brain malformations 12 (OMIM:620316, 7/7)
- CYP11B2 (cytochrome P450 family 11 subfamily B member 2): Early-onset familial hypoaldosteronism (ORPHA:556030, frequent)
- WBP4: NEURODEVELOPMENTAL DISORDER WITH HYPOTONIA, FEEDING DIFFICULTIES, FACIAL DYSMORPHISM, AND BRAIN ABNORMALITIES (OMIM:620852, 7/8)
- ITGA7: Congenital fiber-type disproportion myopathy (ORPHA:2020, frequent)
- GLE1: lethal arthrogryposis-anterior horn cell disease syndrome (OMIM:611890)
- ITPR3: immunodeficiency 133 (OMIM:621254, 1/1)
- GMPPA: alacrima, achalasia, and impaired intellectual development syndrome (OMIM:615510, 4/15)
- CLCF1: cold-induced sweating syndrome 2 (OMIM:610313, 1/1); Crisponi syndrome (ORPHA:1545, very frequent)
- SERAC1: 3-methylglutaconic aciduria with deafness, encephalopathy, and Leigh-like syndrome (OMIM:614739)
- PLAA: PLAA-associated neurodevelopmental disorder (ORPHA:521426, frequent); neurodevelopmental disorder with progressive microcephaly, spasticity, and brain anomalies (OMIM:617527)
- ATP6V0A1: neurodevelopmental disorder with epilepsy and brain atrophy (OMIM:619971, 1/2)
- FARS2: combined oxidative phosphorylation defect type 14 (OMIM:614946, 2/2)
- IDUA: Hurler syndrome (ORPHA:93473, frequent)
- FEM1B: neurodevelopmental disorder with behavioral, ear, and skeletal abnormalities (OMIM:621263, 1/1)
- RAP1B: thrombocytopenia 11 with multiple congenital anomalies and dysmorphic facies (OMIM:620654, 3/5)
- FGF12: Non-specific early-onset epileptic encephalopathy (ORPHA:442835, occasional); developmental and epileptic encephalopathy, 47 (OMIM:617166, 2/2)
- SCO2: cardioencephalomyopathy, fatal infantile, due to cytochrome c oxidase deficiency 1 (OMIM:604377, 3/5)
- NRXN1: Pitt-Hopkins-like syndrome 2 (OMIM:614325)
- HNRNPH1: neurodevelopmental disorder with craniofacial dysmorphism and skeletal defects (OMIM:620083, 4/7)
- ATXN7: Spinocerebellar ataxia type 7 (ORPHA:94147, frequent)
- DNAJC21: bone marrow failure syndrome 3 (OMIM:617052, 1/4)
- PNKP: Early infantile developmental and epileptic encephalopathy (ORPHA:1934, frequent)
- CACNA1S: congenital myopathy 18 (OMIM:620246, 8/11)
- PPIB: Autosomal dominant optic atrophy, classic form (ORPHA:98673, very rare)
- GOSR2: muscular dystrophy, congenital, with or without seizures (OMIM:620166, 1/1)
- DISP1: Midline interhemispheric variant of holoprosencephaly (ORPHA:93926, very frequent); Lobar holoprosencephaly (ORPHA:93924, very frequent); Alobar holoprosencephaly (ORPHA:93925, very frequent); 1 more
- MYO1H: central hypoventilation syndrome, congenital, 2, and autonomic dysfunction (OMIM:619482, 3/3)
- CDK19: Non-specific early-onset epileptic encephalopathy (ORPHA:442835, occasional)
- NDUFB11: Microphthalmia with linear skin defects syndrome (ORPHA:2556, occasional); Isolated complex I deficiency (ORPHA:2609, occasional)
- PDE10A: Infantile-onset generalized dyskinesia with orofacial involvement (ORPHA:494526, frequent); infantile-onset generalized dyskinesia with orofacial involvement (OMIM:616921, occasional)
- TRAK1 (trafficking kinesin protein 1): Non-specific early-onset epileptic encephalopathy (ORPHA:442835, occasional)
- MAGEL2: Schaaf-Yang syndrome (ORPHA:398069, very frequent); Schaaf-Yang syndrome (OMIM:615547, 3/4)
- EXOSC9: pontocerebellar hypoplasia, type 1D (OMIM:618065); Pontocerebellar hypoplasia type 1 (ORPHA:2254, frequent)
- GTPBP3: combined oxidative phosphorylation defect type 23 (OMIM:616198, 1/12)
- SYT1: infantile hypotonia-oculomotor anomalies-hyperkinetic movements-developmental delay syndrome (OMIM:618218, 2/11); Infantile hypotonia-oculomotor anomalies-hyperkinetic movements-developmental delay syndrome (ORPHA:522077, occasional)
- KIAA0753: short-rib thoracic dysplasia 21 without polydactyly (OMIM:619479, 1/1)
- GRIA4: neurodevelopmental disorder with or without seizures and gait abnormalities (OMIM:617864, 1/5)
- FKRP: Congenital muscular dystrophy with intellectual disability (ORPHA:370968, frequent); muscular dystrophy-dystroglycanopathy type B5 (OMIM:606612, 4/9); muscular dystrophy-dystroglycanopathy (congenital with brain and eye anomalies), type A5 (OMIM:613153, 1/1)
- LIFR: Stüve-Wiedemann syndrome 1 (OMIM:601559, 6/6)
- KRT5: Autosomal dominant generalized epidermolysis bullosa simplex, severe form (ORPHA:79396, frequent)
- PEX13: peroxisome biogenesis disorder 11B (OMIM:614885, 1/1)
- OTUD6B: intellectual developmental disorder with dysmorphic facies, seizures, and distal limb anomalies (OMIM:617452, 9/12); Early-onset seizures-distal limb anomalies-facial dysmorphism-global developmental delay syndrome (ORPHA:505237, frequent)
- STT3A: STT3A-congenital disorder of glycosylation (OMIM:615596, 2/2); STT3A-CDG (ORPHA:370921, obligate)
- WASF1: neurodevelopmental disorder with absent language and variable seizures (OMIM:618707, 3/5)
- CAMK2B: intellectual developmental disorder, autosomal dominant 54 (OMIM:617799, 1/10)
- SLC25A19: Amish lethal microcephaly (ORPHA:99742, very frequent)
- DALRD3: Non-specific early-onset epileptic encephalopathy (ORPHA:442835, occasional)
- AIMP2: leukodystrophy, hypomyelinating, 17 (OMIM:618006, 4/4)
- GEMIN4: neurodevelopmental disorder with microcephaly, cataracts, and renal abnormalities (OMIM:617913, 1/3)
- UFSP2 (UFM1 specific peptidase 2): Non-specific early-onset epileptic encephalopathy (ORPHA:442835, occasional)
- KCNB1: Non-specific early-onset epileptic encephalopathy (ORPHA:442835, occasional)
- NDUFS8: Isolated complex I deficiency (ORPHA:2609, occasional); mitochondrial complex I deficiency, nuclear type 2 (OMIM:618222, 1/1)
- ISCA1: multiple mitochondrial dysfunctions syndrome 5 (OMIM:617613, 2/2)
- ACY1: aminoacylase 1 deficiency (OMIM:609924, 1/1)
- STAC3: Bailey-Bloch congenital myopathy (OMIM:255995, 2/2); Native American myopathy (ORPHA:168572, frequent)
- PARS2: Non-specific early-onset epileptic encephalopathy (ORPHA:442835, occasional)
- COG4: COG4-CDG (ORPHA:263501, frequent); COG4-congenital disorder of glycosylation (OMIM:613489, occasional)
- BAP1: Kury-Isidor syndrome (OMIM:619762, 4/8)
- RYR1 (ryanodine receptor 1): Congenital multicore myopathy with external ophthalmoplegia (ORPHA:98905, frequent); Congenital myopathy with myasthenic-like onset (ORPHA:424107, frequent); central core myopathy (OMIM:117000, 4/4)
- LYRM4: combined oxidative phosphorylation deficiency 19 (OMIM:615595, 1/2)
- CCDC88A: PEHO-like syndrome (OMIM:617507, 3/3)
- PIEZO2: Marden-Walker syndrome (ORPHA:2461, very frequent)
- MUSK: congenital myasthenic syndrome 4C (OMIM:608931)
- ALDH6A1: methylmalonate semialdehyde dehydrogenase deficiency (OMIM:614105)
- QRICH1: Ververi-Brady syndrome 1 (OMIM:617982, 1/2)
- CSPP1 (centrosome and spindle pole associated protein 1): Joubert syndrome with Jeune asphyxiating thoracic dystrophy (ORPHA:397715, occasional)
- RPS28: Diamond-Blackfan anemia 15 with mandibulofacial dysostosis (OMIM:606164)
- ANKRD11: KBG syndrome (OMIM:148050, 9/42); KBG syndrome (ORPHA:2332, frequent); 16q24.3 microdeletion syndrome (ORPHA:261250, occasional)
- DEGS1: leukodystrophy, hypomyelinating, 18 (OMIM:618404)
- ATAD3A: Ocular anomalies-axonal neuropathy-developmental delay syndrome (ORPHA:496790, occasional); Harel-Yoon syndrome (OMIM:617183, 3/8)
- RNF13: RNF13-related severe early-onset epileptic encephalopathy (ORPHA:544503, frequent)
- TELO2: TELO2-related intellectual disability-neurodevelopmental disorder (ORPHA:488642, frequent)
- RPGRIP1L: Joubert syndrome with renal defect (ORPHA:220497, frequent)
- PPFIA3: PPFIA3-related neurodevelopmental disorder (OMIM:621122, 3/7)
- SIX3: Midline interhemispheric variant of holoprosencephaly (ORPHA:93926, very frequent); Lobar holoprosencephaly (ORPHA:93924, very frequent); Alobar holoprosencephaly (ORPHA:93925, very frequent); 1 more
- VPS51: pontocerebellar hypoplasia, type 13 (OMIM:618606, 1/1)
- ZNF462: Weiss-Kruszka Syndrome (ORPHA:502430, frequent); Weiss-Kruszka syndrome (OMIM:618619, 12/24)
- TNPO2: intellectual developmental disorder with hypotonia, impaired speech, and dysmorphic facies (OMIM:619556)
- KAT6A: KAT6-related intellectual disability-craniofacial anomalies-cardiac defects syndrome (ORPHA:457193, frequent); autosomal dominant intellectual disability-craniofacial anomalies-cardiac defects syndrome (OMIM:616268, 3/4)
- CEP120: Joubert syndrome with ocular anomaly (ORPHA:220493, frequent)
- FBXO28: Non-specific early-onset epileptic encephalopathy (ORPHA:442835, occasional)
- ATP7A: Hirschsprung disease (ORPHA:388, frequent)
- OPA1: mitochondrial DNA depletion syndrome 14 (OMIM:621481, 1/2); Autosomal dominant optic atrophy, classic form (ORPHA:98673, very rare)
- EDN3: Hirschsprung disease (ORPHA:388, frequent)
- SLC30A9: psychomotor regression-oculomotor apraxia-movement disorder-nephropathy syndrome (OMIM:617595, 1/1)
- GRIA1: intellectual developmental disorder, autosomal recessive 76 (OMIM:619931, 1/1)
- NAGS: Hyperammonemia due to N-acetylglutamate synthase deficiency (ORPHA:927, occasional)
- ASNS: congenital microcephaly - severe encephalopathy - progressive cerebral atrophy syndrome (OMIM:615574, 2/2)
- MSL2: Karayol-Borroto-Haghshenas neurodevelopmental syndrome (OMIM:620985, 2/2)
- ADCY6: lethal congenital contracture syndrome 8 (OMIM:616287, 1/1)
- RNASEH1: Adult-onset chronic progressive external ophthalmoplegia with mitochondrial myopathy (ORPHA:329336, frequent)
- CFL2: Typical nemaline myopathy (ORPHA:171436, occasional)
- TSEN54: pontocerebellar hypoplasia type 4 (OMIM:225753, 1/1); Pontocerebellar hypoplasia type 2 (ORPHA:2524, very frequent)
- ITPR1: spinocerebellar ataxia type 29 (OMIM:117360, 1/1)
- SREBF1: Hirschsprung disease (ORPHA:388, frequent)
- PPM1D: intellectual developmental disorder with gastrointestinal difficulties and high pain threshold (OMIM:617450, 10/14)
- KCNA2: Non-specific early-onset epileptic encephalopathy (ORPHA:442835, occasional)
- EDNRB: Hirschsprung disease (ORPHA:388, frequent)
- SCN1A: Non-specific early-onset epileptic encephalopathy (ORPHA:442835, occasional)
- FOXE1: Bamforth-Lazarus syndrome (OMIM:241850, 2/2); Athyreosis (ORPHA:95713, very frequent)
- THOC2: intellectual developmental disorder, X-linked, syndromic, Kumar type (OMIM:300957, 7/38)
- ERGIC1: Neurogenic arthrogryposis multiplex congenita (ORPHA:1143, occasional)
- SMARCB1: Coffin-Siris syndrome (ORPHA:1465, very frequent); intellectual disability, autosomal dominant 15 (OMIM:614608, 4/4)
- POMT2: Congenital muscular dystrophy with intellectual disability (ORPHA:370968, frequent)
- SNIP1: psychomotor retardation, epilepsy, and craniofacial dysmorphism (OMIM:614501, 35/35)
- UBE3C: neurodevelopmental disorder with absent speech and movement and behavioral abnormalities (OMIM:620270, 1/3)
- SLC12A2: Kilquist syndrome (OMIM:619080, 2/2)
- NDE1: Lissencephaly syndrome, Norman-Roberts type (ORPHA:89844, frequent); lissencephaly 4 (OMIM:614019, 6/6)
- PDHA1: Pyruvate dehydrogenase E1-alpha deficiency (ORPHA:79243, occasional)
- ALG12 (ALG12 alpha-1,6-mannosyltransferase): ALG12-CDG (ORPHA:79324, frequent); ALG12-congenital disorder of glycosylation (OMIM:607143, 2/2)
- TM2D3: neurocardiorenal malformation syndrome (OMIM:621379, 1/1)
- TCF4: Pitt-Hopkins syndrome (ORPHA:2896, very frequent)
- RTL1: Temple syndrome due to maternal uniparental disomy of chromosome 14 (ORPHA:96184, occasional); Kagami-Ogata syndrome due to paternal uniparental disomy of chromosome 14 (ORPHA:96334, very frequent); Temple syndrome due to paternal 14q32.2 hypomethylation (ORPHA:254531, frequent); 1 more
- PURA: PURA-related severe neonatal hypotonia-seizures-encephalopathy syndrome due to a point mutation (OMIM:616158, 11/11)
- PTS: BH4-deficient hyperphenylalaninemia A (OMIM:261640, 1/2)
- CWC27: Brachydactyly-short stature-retinitis pigmentosa syndrome (ORPHA:166035, frequent); metaphyseal chondrodysplasia-retinitis pigmentosa syndrome (OMIM:250410, 2/10)
- RARS2: pontocerebellar hypoplasia type 6 (OMIM:611523, 3/3)
- KMT2E: O'Donnell-Luria-Rodan syndrome (OMIM:618512)
- DHFR: constitutional megaloblastic anemia with severe neurologic disease (OMIM:613839)
- TRPV6: hyperparathyroidism, transient neonatal (OMIM:618188, 3/6)
- ACTG1: Baraitser-Winter cerebrofrontofacial syndrome (ORPHA:2995, very frequent)
- SCN2A: Early infantile developmental and epileptic encephalopathy (ORPHA:1934, frequent)
- MOCS3: Molybdenum cofactor deficiency, type B2 (OMIM:621373, 1/1)
- PRKD1: congenital heart defects and ectodermal dysplasia (OMIM:617364, 2/3)
- ARID1A: Coffin-Siris syndrome (ORPHA:1465, very frequent); intellectual disability, autosomal dominant 14 (OMIM:614607, 3/3)
- ASAH1: Farber disease (ORPHA:333, occasional)
- FOXG1: FOXG1 syndrome due to 14q12 microdeletion (ORPHA:261144, very frequent); FOXG1 disorder (OMIM:613454, 12/15); Non-specific early-onset epileptic encephalopathy (ORPHA:442835, occasional)
- EIF4A2: neurodevelopmental disorder with hypotonia and speech delay, with or without seizures (OMIM:620455, 3/3)
- NDUFAF5: Isolated complex I deficiency (ORPHA:2609, occasional); mitochondrial complex I deficiency, nuclear type 16 (OMIM:618238)
- SLC25A46: Pontocerebellar hypoplasia type 1 (ORPHA:2254, frequent)
- MOCS2: sulfite oxidase deficiency due to molybdenum cofactor deficiency type B1 (OMIM:252160, 1/1)
- KCNK9: Birk-Barel syndrome (ORPHA:166108, frequent)
- FGFR3: achondroplasia (OMIM:100800, 1/1)
- MRPL3: combined oxidative phosphorylation defect type 9 (OMIM:614582, 3/4)
- LMNA: Congenital muscular dystrophy due to LMNA mutation (ORPHA:157973, frequent); congenital muscular dystrophy due to LMNA mutation (OMIM:613205, 2/5); restrictive dermopathy 2 (OMIM:619793, 1/2)
- AGO1: neurodevelopmental disorder with language delay and behavioral abnormalities, with or without seizures (OMIM:620292, 10/23)
- FUT8: congenital disorder of glycosylation with defective fucosylation 1 (OMIM:618005, 3/3)
- SIN3A: chromosome 15q24 deletion syndrome (OMIM:613406, 16/39); 15q24 microdeletion syndrome (ORPHA:94065, occasional)
- GCDH: Glutaryl-CoA dehydrogenase deficiency (ORPHA:25, frequent)
- BCL11B (BCL11 transcription factor B): intellectual developmental disorder with speech delay, dysmorphic facies, and t-cell abnormalities (OMIM:618092, 3/12)
- ADA2: deficiency of adenosine deaminase 2 (OMIM:615688, 2/9)
- ZSWIM6: neurodevelopmental disorder with movement abnormalities, abnormal gait, and autistic features (OMIM:617865)
- TOE1: pontocerebellar hypoplasia type 7 (OMIM:614969, 6/6)
- CLP1: pontocerebellar hypoplasia type 10 (OMIM:615803, 2/2)
- SLC7A7: Lysinuric protein intolerance (ORPHA:470, frequent)
- ZIC2: Midline interhemispheric variant of holoprosencephaly (ORPHA:93926, very frequent); Lobar holoprosencephaly (ORPHA:93924, very frequent); Alobar holoprosencephaly (ORPHA:93925, very frequent); 1 more
- KCNH5: Non-specific early-onset epileptic encephalopathy (ORPHA:442835, occasional)
- ASXL3: Bainbridge-Ropers syndrome (OMIM:615485, 12/15)
- NR3C2 (nuclear receptor subfamily 3 group C member 2): autosomal dominant pseudohypoaldosteronism type 1 (OMIM:177735)
- AP3D1: Hermansky-Pudlak syndrome 10 (OMIM:617050, 1/1)
- PLCH1: Alobar holoprosencephaly (ORPHA:93925, very frequent)
- VPS4A (vacuolar protein sorting 4 homolog A): cerebellar hypoplasia-intellectual disability-congenital microcephaly-dystonia-anemia-growth retardation syndrome (OMIM:619273, 4/6)
- NSD2: Rauch-Steindl syndrome (OMIM:619695, 2/2); Wolf-Hirschhorn syndrome (ORPHA:280, frequent)
- NEDD4L: periventricular nodular heterotopia 7 (OMIM:617201, 1/7)
- ZNF148: global developmental delay, absent or hypoplastic corpus callosum, and dysmorphic facies (OMIM:617260, 3/3)
- BCL11A: 2p15p16.1 microdeletion syndrome (ORPHA:261349, occasional)
- ATP1A3 (ATPase Na+/K+ transporting subunit alpha 3): Non-specific early-onset epileptic encephalopathy (ORPHA:442835, occasional)
- DPP9: hatipoglu immunodeficiency syndrome (OMIM:620331, 2/4)
- EHMT1: Kleefstra syndrome due to 9q34 microdeletion (ORPHA:96147, occasional); Kleefstra syndrome 1 (OMIM:610253, 31/38)
- GINS3: Meier-Gorlin syndrome 9 (OMIM:621512, 1/1)
- TAOK1: developmental delay with or without intellectual impairment or behavioral abnormalities (OMIM:619575, 9/18)
- PMPCB: multiple mitochondrial dysfunctions syndrome 6 (OMIM:617954)
- CHRNB1: congenital myasthenic syndrome 2C (OMIM:616314, 3/3)
- OTX2: pituitary hormone deficiency, combined, 6 (OMIM:613986, 1/2)
- POLR3A: Wiedemann-Rautenstrauch syndrome (OMIM:264090); Wiedemann-Rautenstrauch syndrome (ORPHA:3455, frequent)
- DUOX2: Genetic transient congenital hypothyroidism (ORPHA:226316, occasional)
- SSR4: SSR4-CDG (ORPHA:370927, very frequent); SSR4-congenital disorder of glycosylation (OMIM:300934, 8/9)
- SOX5: Developmental and speech delay due to SOX5 deficiency (ORPHA:313892, occasional)
- ZFX: intellectual developmental disorder, X-linked, syndromic 37 (OMIM:301118, 5/5)
- EBF3: Distal deletion 10q syndrome (ORPHA:96148, occasional)
- AK2: reticular dysgenesis (OMIM:267500, 1/1)
- HNRNPR: neurodevelopmental disorder with dysmorphic facies and skeletal and brain abnormalities (OMIM:620073, 4/4)
- NEB: nemaline myopathy 2 (OMIM:256030); Typical nemaline myopathy (ORPHA:171436, occasional); Childhood-onset nemaline myopathy (ORPHA:171439, occasional)
- CACNA2D1 (calcium voltage-gated channel auxiliary subunit alpha2delta 1): developmental and epileptic encephalopathy 110 (OMIM:620149, 2/2); Non-specific early-onset epileptic encephalopathy (ORPHA:442835, occasional)
- POU1F1 (POU class 1 homeobox 1): pituitary hormone deficiency, combined, 1 (OMIM:613038, 1/1)
- TCTN3: Orofaciodigital syndrome type 4 (ORPHA:2753, frequent)
- SCAF4: Fliedner-Zweier syndrome (OMIM:620511, 1/1)
- H1-4: Rahman syndrome (OMIM:617537, 2/5)
- SEPSECS: Pontocerebellar hypoplasia type 2 (ORPHA:2524, very frequent)
- HIKESHI: leukodystrophy, hypomyelinating, 13 (OMIM:616881, 5/6)
- NFU1: multiple mitochondrial dysfunctions syndrome 1 (OMIM:605711, 4/4)
- NFIX: Marshall-Smith syndrome (OMIM:602535, 1/2)
- ALDH7A1: Pyridoxine-dependent-developmental and epileptic encephalopathy (ORPHA:3006, frequent)
- FTH1: neurodegeneration with brain iron accumulation 9 (OMIM:620669, 2/5)
- PMM2: PMM2-CDG (ORPHA:79318, frequent)
- HOXB1: facial paresis, hereditary congenital, 3 (OMIM:614744, 2/2)
- UFM1: leukodystrophy, hypomyelinating, 14 (OMIM:617899)
- ADAR (adenosine deaminase RNA specific): Aicardi-Goutieres syndrome 6 (OMIM:615010, 6/14)
- TRAF7: cardiac, facial, and digital anomalies with developmental delay (OMIM:618164, 27/49)
- FGF10: lacrimoauriculodentodigital syndrome 3 (OMIM:620193, 1/2)
- MEF2C: 5q14.3 microdeletion syndrome (ORPHA:228384, occasional); neurodevelopmental disorder with hypotonia, stereotypic hand movements, and impaired language (OMIM:613443, 1/6)
- PHIP: PHIP-related behavioral problems-intellectual disability-obesity-dysmorphic features syndrome (OMIM:617991, 1/3)
- PAX2: Renal hypoplasia, bilateral (ORPHA:97362, frequent)
- RNU6ATAC (RNA, U6atac small nuclear): Mendez-Johnson immunoneurologic syndrome (OMIM:621585, 1/1)
- MSL3: Basilicata-Akhtar syndrome (OMIM:301032, 13/15)
- FBXW7: developmental delay, hypotonia, and impaired language (OMIM:620012, 16/35)
- ACADVL: Very long chain acyl-CoA dehydrogenase deficiency (ORPHA:26793, occasional)
- MCCC2: 3-methylcrotonyl-CoA carboxylase 2 deficiency (OMIM:210210)
- DBR1 (debranching RNA lariats 1): xerosis and growth failure with immune and pulmonary dysfunction syndrome (OMIM:620510, 2/2)
- NRTN: Hirschsprung disease (ORPHA:388, frequent)
- DZIP1L (DAZ interacting zinc finger protein 1 like): Autosomal recessive polycystic kidney disease (ORPHA:731, frequent)
- STAG1: intellectual developmental disorder, autosomal dominant 47 (OMIM:617635); STAG1-related intellectual disability-facial dysmorphism-gastroesophageal reflux syndrome (ORPHA:502434, frequent)
- RNU7-1 (RNA, U7 small nuclear 1): Aicardi-Goutieres syndrome 9 (OMIM:619487, 4/16)
- AGO2: Lessel-Kreienkamp syndrome (OMIM:619149, 12/19)
- LSM7: leukodystrophy and cerebellar atrophy (OMIM:621191, 1/1)
- MPDU1: MPDU1-congenital disorder of glycosylation (OMIM:609180, 1/3); MPDU1-CDG (ORPHA:79323, occasional)
- TSEN15 (tRNA splicing endonuclease subunit 15): Pontocerebellar hypoplasia type 2 (ORPHA:2524, very frequent)
- FZD2: autosomal dominant omodysplasia (OMIM:164745, 1/2)
- ACADS: short chain acyl-CoA dehydrogenase deficiency (OMIM:201470, 4/10); Short chain acyl-CoA dehydrogenase deficiency (ORPHA:26792, frequent)
- PEX1: peroxisome biogenesis disorder 1A (Zellweger) (OMIM:214100, 1/1)
- NDC1: neurodevelopmental disorder with achalasia, polyneuropathy, and alacrima (OMIM:621328, 2/3)
- MED27: neurodevelopmental disorder with spasticity, cataracts, and cerebellar hypoplasia (OMIM:619286, 8/14)
- GFM2: combined oxidative phosphorylation deficiency 39 (OMIM:618397, 2/2)
- TRMT10C: combined oxidative phosphorylation defect type 30 (OMIM:616974, 2/2)
- SPINK5: Netherton syndrome (OMIM:256500, 1/1)
- IARS1: Growth delay-intellectual disability-hepatopathy syndrome (ORPHA:541423, frequent)
- LETM1 (leucine zipper and EF-hand containing transmembrane protein 1): Wolf-Hirschhorn syndrome (ORPHA:280, frequent)
- ADAT3 (adenosine deaminase tRNA specific 3): Intellectual disability-strabismus syndrome (ORPHA:363528, very rare)
- RNU4-2: neurodevelopmental disorder with hypotonia, brain anomalies, distinctive facies, and absent language (OMIM:620851, 23/25)
- ELFN1: Dursun-Ozgul neurodevelopmental syndrome (OMIM:621344, 3/4)
- PABPN1: Oculopharyngeal muscular dystrophy (ORPHA:270, frequent)
- UFC1: neurodevelopmental disorder with spasticity and poor growth (OMIM:618076)
- CYFIP2: Non-specific early-onset epileptic encephalopathy (ORPHA:442835, occasional)
- ERBB2: Hirschsprung disease (ORPHA:388, frequent)
- SETD5: intellectual disability-facial dysmorphism syndrome due to SETD5 haploinsufficiency (OMIM:615761, 5/7)
- SHQ1: neurodevelopmental disorder with dystonia and seizures (OMIM:619922, 1/1)
- MYL1: congenital myopathy with reduced type 2 muscle fibers (OMIM:618414, 1/2)
- FCSK: congenital disorder of glycosylation with defective fucosylation 2 (OMIM:618324, 2/2)
- TRIM8: Early infantile developmental and epileptic encephalopathy (ORPHA:1934, frequent)
- COQ7: primary coenzyme Q10 deficiency 8 (OMIM:616733)
- EXOSC8: pontocerebellar hypoplasia, type 1C (OMIM:616081, 6/11); Pontocerebellar hypoplasia type 1 (ORPHA:2254, frequent)
